GO term: regulation of protein transport
Species: Macaca mulatta
Database: Gene Ontology annotations
Description: Any process that modulates the frequency, rate or extent of the directed movement of a protein into, out of or within a cell, or between cells, by means of some agent such as a transporter or pore.
Identifier: GO:0051223
Parent terms: is a regulation of transport; is a regulation of establishment of protein localization
Regulates: regulates protein transport
Child terms with annotated genes: regulation of intracellular protein transport (79); regulation of Golgi to plasma membrane protein transport (11); regulation of protein secretion (140); positive regulation of protein transport (145); negative regulation of protein transport (64); regulation of exocytic insertion of neurotransmitter receptor to postsynaptic membrane (1); regulation of lipoprotein transport (4); regulation of retrograde protein transport, ER to cytosol (12); regulation of ubiquitin-dependent endocytosis (2)
Aspect: biological process
Evidence codes: IEA electronic annotation

Genes annotated directly (3):
- SCFD1 (sec1 family domain containing 1): involved in, IEA
- GAPVD1 (GTPase activating protein and VPS9 domains 1): involved in, IEA
- DNAJA1 (DnaJ heat shock protein family (Hsp40) member A1): involved in, IEA

Further genes annotated to more specific terms (248):
IFNG, VPS28, CPLX1, ABCA12, IRS2, BARD1, OPRM1, FERMT1, POFUT4, CACNA2D1, F2R, RFX3, RAB11FIP5, HCLS1, MAVS, ADCY5, ZC3H12A, PTPN23, TLR2, GOLPH3, ADRA2A, ADCY8, PIK3R2, UHMK1, NDEL1,
CD33, HDAC3, GSK3B, SLC2A2, AKT1, EP300, ECT2, ALDOA, SP100, SNX3, TPR, HYAL2, RBM22, RSAD2, SLC16A1, SOX4, MYO18A, RIPOR1, drb1, ADAM9, SSTR5, CEP290, KIF20B, PCM1, GAS6,
CEP131, RAB11FIP1, PRR5L, PLK3, MCU, PKDCC, TM7SF3, DERL2, LYPLA1, KRT20, RXRA, RBP4, CDK16, OS9, LOC694289, NR1H3, SRI, OAZ3, NLGN2, SLC8B1, SIRT4, JUP, C1QTNF3, SYT7, IGF1,
NEUROD1, ALOX5, GNAO1, ADTRP, YOD1, PDCD10, PPP3CB, F2RL1, PDE1C, CHP2, RAB23, PTPN1, GIP, ABCC8, ATP2C1, EDEM1, SFN, ABCG1, A0A5F7ZAL9, ERLEC1, UBE2G2, NFKBIA, DRD3, GOLPH3L, MLLT6,
G6PC2, CHGA, TLR4, TRIM28, FGG, LCP1, NR1H4, ICE1, PGRMC1, CSK, TFAP2B, CHP1, FLNA, LRRC8A, FFAR1, IL1B, FGB, OR51E2, FRMD4A, CDH1, WLS, UBR5, CD2AP, PTPN22, AACS,
TGFB1, PICK1, GNAZ, TSG101, TARDBP, TREM2, BRSK2, MYH10, DRD2, YWHAE, NR1D1, CAPN10, LEP, RANGAP1, TSPAN6, TRPM5, UFM1, B3GAT3, NOS2, SH3TC2, CNST, HMGCR, IL1A, TMEM97, DERL3,
SIRT6, STXBP4, RHBDF1, GLUD1, BCAP31, EXPH5, RAB11FIP3, SIRT7, FAM3D, SRRM3, ATP13A2, KLF7, CAMK1, GCK, FAM76B, ZFAND1, ANG, GHRL, DNAJC1, LYPLAL1, DPH3, XPO4, TNF, RHBDF2, PPIA,
CLOCK, RACK1, CD200, RAPGEF3, A0A5F8AN00, IER3IP1, TCF7L2, RAPGEF4, DMAP1, OAZ1, SERGEF, IPO5, RAC1, ZPR1, EMD, PRKCD, BAG3, HNF4A, DNM1L, TGFB3, LOC114676216, RFX6, P3H1, APOD, INS,
CLN3, APBB3, KCNB1, IRS1, REST, YWHAB, C2CD2L, UBE2J1, EDEM2, SVIP, APOE, HADH, ISL1, BLK, RPH3AL, MLXIPL, PCNT, PARK7, VAMP4, TMEM181, PTPN14, UBAC2, PRKD1, ARHGAP44, CCL5,
OAZ2, GCG, SNX12, TGFB2, FRAT1, ANKRD1, PLA2G6, IL6, GRIPAP1, ACSL3, GPER1, SLC9B2, ARF6, TMED10, MDFIC, PIK3R1, DRD4, PDX1, NNAT, CCN3, PRP4K, AKAP5, CD36
